Organism: Homo sapiens
Source: Gene Ontology annotations
Aspect: molecular function
Evidence codes: IBA biological aspect of ancestor; IDA direct assay

Genes annotated directly (2):
- AQP1 (aquaporin 1 (Colton blood group)): enables, IDA PMID:7491270; IDA PMID:8584435; IBA
- AQP2 (aquaporin 2): enables, IDA PMID:8584435

Further genes annotated to more specific terms (6):
AQP10, AQP11, AQP3, AQP7, AQP7B, AQP9

GO term: glycerol transmembrane transporter activity
Enables the transfer of glycerol from one side of a membrane to the other. Glycerol is 1,2,3-propanetriol, a sweet, hygroscopic, viscous liquid, widely distributed in nature as a constituent of many lipids.
Identifier: GO:0015168
Parent terms: is a carbohydrate transmembrane transporter activity; is a polyol transmembrane transporter activity
Child terms with annotated genes: glycerol channel activity (6)
